# Proketazine maleate

Organism: Homo sapiens
Source: DSigDB
Evidence: approved drug, PubChem bioassay activity

Targets (2):
- AHR (aryl hydrocarbon receptor): AhR Potency (uM) 27.644 uM
- TDP1 (tyrosyl-DNA phosphodiesterase 1): Potency 2.9855 uM; Potency 4.7318 uM
